RAB9A (Homo sapiens): relations recorded in curated interaction databases

RAB9A interacts with ABCC1 (BioGRID) [PMID 34079125]; ABCD3 (IntAct/BioGRID) [PMID 29568061, 34079125]; ABI1 (BioGRID) [PMID 34079125]; ACBD3 (IntAct/BioGRID) [PMID 29568061, 34079125]; ACSL3 (BioGRID) [PMID 34079125]; ADCY9 (BioGRID) [PMID 34079125]; ADD3 (BioGRID) [PMID 34079125]; ADGRB1 (BioGRID) [PMID 33961781]; AKAP1 (BioGRID) [PMID 34079125]; AKAP10 (BioGRID) [PMID 34079125]; ALCAM (BioGRID) [PMID 34079125]; ALDH3A2 (BioGRID) [PMID 34079125]; ANKLE2 (BioGRID) [PMID 34079125]; ANKRD26 (BioGRID) [PMID 35271311]; ANKRD27 (BioGRID) [PMID 34079125]; ANO6 (BioGRID) [PMID 34079125]; AP1AR (BioGRID) [PMID 34079125]; APBB1 (BioGRID) [PMID 34079125]; APBB2 (BioGRID) [PMID 34079125]; ARCN1 (BioGRID) [PMID 34079125]; ARF1 (BioGRID) [PMID 34079125]; ARF4 (IntAct/BioGRID) [PMID 29568061]; ARFGAP3 (BioGRID) [PMID 34079125]; ARFGEF1 (BioGRID) [PMID 34079125]; ARFGEF2 (BioGRID) [PMID 34079125].
RAB9A interacts with ARFGEF3 (IntAct/BioGRID) [PMID 29568061, 34079125]; ARFIP1 (BioGRID) [PMID 34079125]; ARHGAP1 (BioGRID) [PMID 34079125]; ARL13B (IntAct/BioGRID) [PMID 29568061, 34079125]; ATAD1 (BioGRID) [PMID 34079125]; ATG2A (BioGRID) [PMID 34079125]; ATL1 (BioGRID) [PMID 34079125]; ATP13A2 (BioGRID) [PMID 22768177]; ATP13A3 (BioGRID) [PMID 34079125]; ATP1A1 (BioGRID) [PMID 34079125]; ATP2B1 (BioGRID) [PMID 34079125]; ATP2B4 (BioGRID) [PMID 34079125]; ATP5F1B (BioGRID) [PMID 34079125]; ATP5F1C (IntAct/BioGRID) [PMID 29568061]; ATP6AP2 (BioGRID) [PMID 34079125]; ATP6V1A (IntAct/BioGRID) [PMID 29568061]; ATP6V1B2 (IntAct/BioGRID) [PMID 29568061, 34079125]; ATP6V1D (IntAct/BioGRID) [PMID 29568061]; ATP6V1F (IntAct/BioGRID) [PMID 29568061]; ATP7B (BioGRID) [PMID 34079125]; ATP9A (BioGRID) [PMID 34079125]; AUP1 (BioGRID) [PMID 34079125]; BANF1 (IntAct/BioGRID) [PMID 29568061]; BASP1 (IntAct/BioGRID) [PMID 29568061, 34079125]; BCAP31 (BioGRID) [PMID 34079125].
RAB9A interacts with BCL3 (HPRD) [PMID 11707390]; BET1 (IntAct/BioGRID) [PMID 29568061]; BIRC3 (BioGRID) [PMID 30948266]; BLTP3A (BioGRID) [PMID 33961781, 34079125]; BLTP3B (BioGRID) [PMID 34079125]; BORCS5 (IntAct/BioGRID) [PMID 29568061, 34079125]; BORCS6 (IntAct/BioGRID) [PMID 29568061, 34079125]; BORCS7 (IntAct/BioGRID) [PMID 29568061]; BORCS8 (IntAct/BioGRID) [PMID 29568061]; BRAF (BioGRID) [PMID 34079125]; BSG (BioGRID) [PMID 34079125, 34709727]; C7orf50 (IntAct/BioGRID) [PMID 29568061]; C9orf72 (IntAct/BioGRID) [PMID 29568061, 34079125]; CALU (IntAct/BioGRID) [PMID 29568061]; CAMLG (BioGRID) [PMID 34079125]; CAV1 (BioGRID) [PMID 34079125]; CBARP (BioGRID) [PMID 34079125]; CC2D1A (BioGRID) [PMID 34079125]; CCDC47 (BioGRID) [PMID 34079125]; CCDC8 (BioGRID) [PMID 34079125]; CDC34 (BioGRID) [PMID 29564676]; CDC42 (BioGRID) [PMID 31871319]; CDCA3 (BioGRID) [PMID 34079125]; CDK5RAP3 (BioGRID) [PMID 34079125]; CDKAL1 (BioGRID) [PMID 34079125].
RAB9A interacts with CDX2 (BioGRID) [PMID 35271311]; CEMIP2 (BioGRID) [PMID 34079125]; CEPT1 (BioGRID) [PMID 34079125]; CERS2 (BioGRID) [PMID 34079125]; CFTR (IntAct) [PMID 36012204]; CHCHD4 (IntAct/BioGRID) [PMID 29568061]; CHM (IntAct/BioGRID) [PMID 28514442, 29568061, 33961781]; CHML (IntAct/BioGRID) [PMID 28514442, 29568061, 33961781, 34079125]; CHMP7 (BioGRID) [PMID 34079125]; CISD2 (BioGRID) [PMID 34079125]; CKAP4 (IntAct/BioGRID) [PMID 29568061, 34079125]; CLCC1 (IntAct/BioGRID) [PMID 29568061, 34079125]; CLCN7 (IntAct/BioGRID) [PMID 29568061, 34079125]; CLINT1 (BioGRID) [PMID 34079125]; CLMN (BioGRID) [PMID 34079125]; CLPP (BioGRID) [PMID 32628020]; CLPX (IntAct/BioGRID) [PMID 29568061]; CNP (BioGRID) [PMID 34079125]; CNTRL (IntAct/BioGRID) [PMID 26638075]; COG4 (BioGRID) [PMID 34079125]; CPD (IntAct/BioGRID) [PMID 29568061, 34079125]; CPNE8 (BioGRID) [PMID 34079125]; CRYBG3 (BioGRID) [PMID 34079125]; CTNND1 (BioGRID) [PMID 34079125]; CUL4A (BioGRID) [PMID 34079125].
RAB9A interacts with CUL7 (BioGRID) [PMID 24711643]; CXADR (BioGRID) [PMID 34079125]; CYB5B (BioGRID) [PMID 34079125]; DDR2 (IntAct/BioGRID) [PMID 35384245]; DDRGK1 (BioGRID) [PMID 34079125]; DDX18 (IntAct/BioGRID) [PMID 29568061]; DDX19A (IntAct/BioGRID) [PMID 29568061]; DDX54 (IntAct/BioGRID) [PMID 29568061, 34079125]; DENND4A (BioGRID) [PMID 34079125]; DENND4C (BioGRID) [PMID 34079125]; DENND6A (BioGRID) [PMID 34079125]; DEPDC1B (IntAct/BioGRID) [PMID 29568061, 34079125]; DHCR7 (BioGRID) [PMID 34079125]; DHX30 (IntAct/BioGRID) [PMID 29568061]; DLAT (IntAct/BioGRID) [PMID 29568061]; DLG1 (BioGRID) [PMID 34079125]; DMXL1 (BioGRID) [PMID 34079125]; DNAJC13 (BioGRID) [PMID 34079125]; DNM1L (BioGRID) [PMID 34079125]; DOP1B (BioGRID) [PMID 34079125]; DPM1 (IntAct/BioGRID) [PMID 29568061]; DSC2 (BioGRID) [PMID 34079125]; DSG2 (BioGRID) [PMID 34079125]; DST (IntAct/BioGRID) [PMID 29568061, 34079125]; DUSP22 (BioGRID) [PMID 27432908].
RAB9A interacts with EBAG9 (BioGRID) [PMID 34079125]; ECE1 (BioGRID) [PMID 34079125]; ECH1 (IntAct/BioGRID) [PMID 29568061]; ECI1 (IntAct/BioGRID) [PMID 29568061]; ECPAS (BioGRID) [PMID 34079125]; EDAR (BioGRID) [PMID 33961781]; EEA1 (BioGRID) [PMID 34079125]; EFNB1 (BioGRID) [PMID 34079125]; EGFR (BioGRID) [PMID 34079125]; EHBP1 (BioGRID) [PMID 34079125]; EIF2AK3 (BioGRID) [PMID 34079125]; EIF2S2 (IntAct/BioGRID) [PMID 29568061]; ELOVL2 (BioGRID) [PMID 34079125]; EMD (IntAct/BioGRID) [PMID 29568061, 34079125]; EPHA2 (IntAct/BioGRID) [PMID 29568061, 34079125]; ESYT1 (IntAct/BioGRID) [PMID 29568061, 34079125]; ESYT2 (BioGRID) [PMID 34079125]; EXOC3 (BioGRID) [PMID 34079125]; FAF2 (IntAct/BioGRID) [PMID 22119785, 34079125]; FAM131B (BioGRID) [PMID 34079125]; FAM135A (IntAct/BioGRID) [PMID 29568061, 34079125]; FAM83B (BioGRID) [PMID 34079125]; FAM8A1 (BioGRID) [PMID 33961781]; FAM91A1 (BioGRID) [PMID 34079125]; FERMT2 (BioGRID) [PMID 34079125].
RAB9A interacts with FFAR1 (BioGRID) [PMID 33961781]; FGFR1 (BioGRID) [PMID 18022941]; FKBP15 (BioGRID) [PMID 34079125]; FKBP8 (BioGRID) [PMID 34079125]; FLCN (BioGRID) [PMID 28656962]; FLOT2 (BioGRID) [PMID 34079125]; FNDC3A (BioGRID) [PMID 34079125]; FOXRED2 (IntAct/BioGRID) [PMID 22119785]; FRS2 (BioGRID) [PMID 34079125]; FTSJ3 (IntAct/BioGRID) [PMID 29568061]; FYCO1 (BioGRID) [PMID 34079125]; GCC2 (BioGRID) [PMID 34079125]; GDI1 (IntAct/BioGRID/HPRD) [PMID 7744738, 26496610, 28514442, 33961781, 34079125, 35271311]; GDI2 (IntAct/BioGRID/HPRD) [PMID 10512627, 28514442, 33961781, 34079125, 35271311]; GOLGA2 (BioGRID) [PMID 34079125]; GOLGA3 (BioGRID) [PMID 34079125]; GOLGA4 (BioGRID) [PMID 34079125]; GOLGA5 (IntAct/BioGRID) [PMID 29568061, 34079125]; GOLGB1 (BioGRID) [PMID 34079125]; GOPC (BioGRID) [PMID 34079125]; GORASP2 (IntAct/BioGRID) [PMID 29568061, 34079125]; GOSR1 (BioGRID) [PMID 34079125]; GPAT3 (BioGRID) [PMID 34079125]; GPR12 (BioGRID) [PMID 33961781]; GPRC5A (BioGRID) [PMID 34079125].
RAB9A interacts with GRIPAP1 (BioGRID) [PMID 34079125]; GRPEL1 (IntAct/BioGRID) [PMID 29568061]; GTPBP4 (IntAct/BioGRID) [PMID 29568061]; HACD3 (BioGRID) [PMID 34079125]; HAGH (IntAct/BioGRID) [PMID 29568061]; HGS (BioGRID) [PMID 34079125]; HLA-A (BioGRID) [PMID 34079125]; HLCS (IntAct/BioGRID) [PMID 29568061]; HM13 (BioGRID) [PMID 34079125]; HMOX2 (BioGRID) [PMID 34079125]; HPS3 (IntAct/BioGRID) [PMID 29568061, 34079125]; HSPA1A (IntAct/BioGRID) [PMID 29568061]; HSPA1B (BioGRID) [PMID 29568061]; HSPA7 (BioGRID) [PMID 29568061]; HTT (BioGRID) [PMID 34079125]; HYOU1 (IntAct/BioGRID) [PMID 29568061]; IFITM1 (BioGRID) [PMID 34709727]; IFITM3 (BioGRID) [PMID 34709727]; IGF2R (IntAct/BioGRID) [PMID 29568061, 34079125]; IMMT (IntAct/BioGRID) [PMID 29568061]; INF2 (BioGRID) [PMID 34079125]; INPP5B (BioGRID) [PMID 34079125]; INPP5F (BioGRID) [PMID 34079125]; ITCH (BioGRID) [PMID 34079125]; ITGB1 (BioGRID) [PMID 34079125].
RAB9A interacts with ITPR2 (BioGRID) [PMID 34079125]; ITPR3 (BioGRID) [PMID 34079125]; JPH1 (BioGRID) [PMID 34079125]; KARS1 (IntAct/BioGRID) [PMID 29568061]; KCNE3 (BioGRID) [PMID 33961781]; KIAA1549 (BioGRID) [PMID 34079125]; KIDINS220 (BioGRID) [PMID 34079125]; KIF16B (BioGRID) [PMID 34079125]; KIF1A (IntAct/BioGRID) [PMID 29568061, 34079125]; KIF1B (BioGRID) [PMID 34079125]; KIF23 (BioGRID) [PMID 31586073]; KTN1 (BioGRID) [PMID 34079125]; KXD1 (IntAct/BioGRID) [PMID 29568061, 34079125]; LAMP2 (BioGRID) [PMID 34079125]; LAMP3 (IntAct/BioGRID) [PMID 23386062, 34079125]; LAMTOR1 (IntAct/BioGRID) [PMID 29568061, 34079125]; LAMTOR2 (IntAct/BioGRID) [PMID 29568061]; LAMTOR3 (IntAct/BioGRID) [PMID 29568061]; LAMTOR5 (IntAct/BioGRID) [PMID 29568061]; LANCL1 (IntAct/BioGRID) [PMID 29568061]; LBR (BioGRID) [PMID 34079125]; LEMD3 (BioGRID) [PMID 34079125]; LGALS9 (BioGRID) [PMID 31995728]; LLGL1 (BioGRID) [PMID 34079125]; LMAN1 (BioGRID) [PMID 34079125].
RAB9A interacts with LMF2 (BioGRID) [PMID 34079125]; LMNB1 (BioGRID) [PMID 34079125]; LMTK2 (BioGRID) [PMID 34079125]; LNPEP (IntAct/BioGRID) [PMID 29568061, 34079125]; LNPK (BioGRID) [PMID 34079125]; LRBA (IntAct/BioGRID) [PMID 29568061, 34079125]; LRP2 (BioGRID) [PMID 34079125]; LRP8 (BioGRID) [PMID 34079125]; LRRC59 (BioGRID) [PMID 34079125]; LSG1 (BioGRID) [PMID 34079125]; LSR (BioGRID) [PMID 34079125]; LYAR (IntAct/BioGRID) [PMID 29568061]; MACO1 (BioGRID) [PMID 34079125]; MANSC1 (BioGRID) [PMID 33961781]; MARK2 (BioGRID) [PMID 34079125]; MARK3 (BioGRID) [PMID 34079125]; MAVS (BioGRID) [PMID 34079125]; MB21D2 (BioGRID) [PMID 34079125]; MBOAT7 (BioGRID) [PMID 34079125]; MCAM (BioGRID) [PMID 34079125]; MCOLN2 (BioGRID) [PMID 33961781]; MFSD8 (BioGRID) [PMID 34079125]; MIA3 (BioGRID) [PMID 34079125]; MICALL1 (BioGRID) [PMID 34079125]; MIOS (IntAct/BioGRID) [PMID 29568061, 34079125].
RAB9A interacts with MMGT1 (BioGRID) [PMID 34079125]; MON2 (BioGRID) [PMID 34079125]; MRAP2 (BioGRID) [PMID 33961781]; MTDH (BioGRID) [PMID 34079125]; MTMR6 (BioGRID) [PMID 34079125]; MXRA7 (BioGRID) [PMID 34079125]; MYO5A (BioGRID) [PMID 34079125]; MYO6 (BioGRID) [PMID 34079125]; NAPA (IntAct/BioGRID) [PMID 29568061]; NBAS (BioGRID) [PMID 34079125]; NBEA (IntAct/BioGRID) [PMID 29568061, 34079125]; NCOA7 (BioGRID) [PMID 34079125]; NDC1 (BioGRID) [PMID 34079125]; NDE1 (BioGRID) [PMID 34079125]; NDRG1 (BioGRID) [PMID 34079125]; NECTIN2 (BioGRID) [PMID 34079125]; NIBAN1 (BioGRID) [PMID 34079125]; NIBAN2 (BioGRID) [PMID 34079125]; NISCH (IntAct/BioGRID) [PMID 23386062, 29568061, 34079125]; NOP16 (IntAct/BioGRID) [PMID 29568061]; NOP53 (IntAct/BioGRID) [PMID 29568061]; NOTCH2 (BioGRID) [PMID 34079125]; NPC1 (BioGRID) [PMID 33144569, 34079125]; NSDHL (BioGRID) [PMID 34079125]; NSF (IntAct/BioGRID) [PMID 29568061, 34079125].
RAB9A interacts with NT5E (IntAct/BioGRID) [PMID 26186194, 28514442, 33961781]; NUMB (BioGRID) [PMID 34079125]; NUMBL (BioGRID) [PMID 34079125]; NUP155 (BioGRID) [PMID 34079125]; NUP205 (IntAct/BioGRID) [PMID 29568061]; NUP42 (BioGRID) [PMID 34079125]; NUP93 (IntAct/BioGRID) [PMID 29568061]; OCIAD1 (BioGRID) [PMID 34079125]; OCLN (BioGRID) [PMID 34079125]; OCRL (BioGRID) [PMID 34079125]; OPTN (BioGRID) [PMID 33545068]; OSBPL11 (BioGRID) [PMID 34079125]; OSBPL8 (BioGRID) [PMID 34079125]; OSBPL9 (BioGRID) [PMID 34079125]; OXR1 (BioGRID) [PMID 34079125]; PAK4 (BioGRID) [PMID 34079125]; PALD1 (BioGRID) [PMID 34079125]; PDCD11 (IntAct/BioGRID) [PMID 29568061]; PDE3B (BioGRID) [PMID 34079125]; PDXDC1 (BioGRID) [PMID 34079125]; PDZD8 (IntAct/BioGRID) [PMID 29568061, 34079125]; PEAK1 (BioGRID) [PMID 34079125]; PEX19 (BioGRID) [PMID 34079125]; PGRMC1 (BioGRID) [PMID 34079125, 35271311]; PGRMC2 (BioGRID) [PMID 34079125].
RAB9A interacts with PI4K2A (BioGRID) [PMID 33961781, 34079125]; PI4KA (BioGRID) [PMID 34079125]; PI4KB (BioGRID) [PMID 34079125]; PIK3C3 (BioGRID) [PMID 34079125]; PIK3R4 (BioGRID) [PMID 34079125]; PIKFYVE (BioGRID) [PMID 34079125]; PIP4P1 (IntAct/BioGRID) [PMID 29568061, 34079125]; PKP2 (BioGRID) [PMID 34079125]; PLD1 (BioGRID) [PMID 34079125]; PLEKHA1 (BioGRID) [PMID 34079125]; PLEKHA4 (BioGRID) [PMID 31091453]; PLEKHA5 (BioGRID) [PMID 34079125]; PLEKHM2 (IntAct/DIP/BioGRID) [PMID 18787122, 23162002, 34079125]; PLEKHM3 (IntAct/BioGRID) [PMID 29568061, 34079125]; PLIN3 (BIND/BioGRID/HPRD) [PMID 11359012, 12032303, 15456905]; PLXNB2 (BioGRID) [PMID 34079125]; PMAIP1 (BioGRID) [PMID 32913203]; POLDIP3 (IntAct/BioGRID) [PMID 29568061]; POM121C (BioGRID) [PMID 34079125]; POR (BioGRID) [PMID 34079125]; PPFIA1 (BioGRID) [PMID 34079125]; PPFIBP1 (BioGRID) [PMID 34079125]; PPP1R37 (BioGRID) [PMID 34079125]; PREB (BioGRID) [PMID 34079125]; PTPN1 (IntAct/BioGRID) [PMID 29568061, 34079125].
RAB9A interacts with PTPN2 (BioGRID) [PMID 34079125]; PTPN23 (BioGRID) [PMID 34079125]; RAB11A (BioGRID) [PMID 34079125]; RAB11FIP1 (BioGRID) [PMID 34079125]; RAB11FIP5 (BioGRID) [PMID 34079125]; RAB14 (IntAct) [PMID 23386062]; RAB1A (BioGRID) [PMID 34079125]; RAB1B (IntAct/BioGRID) [PMID 29568061, 34079125]; RAB2B (IntAct/BioGRID) [PMID 28514442]; RAB3GAP1 (BioGRID) [PMID 34079125]; RAB3GAP2 (BioGRID) [PMID 34079125]; RAB6A (IntAct/BioGRID) [PMID 29568061]; RAB7A (IntAct/BioGRID) [PMID 29568061, 34079125]; RABAC1 (BioGRID) [PMID 33961781]; RABEP1 (BioGRID) [PMID 34079125]; RABEPK (BioGRID/HPRD) [PMID 9230071]; RABGAP1 (BioGRID) [PMID 34079125]; RABGAP1L (BioGRID) [PMID 34079125]; RABGGTA (IntAct/BioGRID) [PMID 28514442, 33961781]; RABGGTB (IntAct/BioGRID) [PMID 28514442, 33961781]; RABL3 (BioGRID) [PMID 34079125]; RABL6 (BioGRID) [PMID 34079125]; RAC1 (BioGRID) [PMID 31871319]; RAC2 (BioGRID) [PMID 31871319]; RAC3 (BioGRID) [PMID 31871319].
RAB9A interacts with RALGAPA1 (BioGRID) [PMID 34079125]; RALGAPB (BioGRID) [PMID 34079125]; RASAL2 (BioGRID) [PMID 34079125]; RBCK1 (IntAct/BioGRID) [PMID 30561431]; RBM14 (IntAct/BioGRID) [PMID 29568061]; RBM28 (IntAct/BioGRID) [PMID 29568061]; RCN1 (IntAct/BioGRID) [PMID 29568061]; RCVRN (IntAct/BioGRID) [PMID 28514442, 33961781]; RELCH (BioGRID) [PMID 34079125]; RETREG1 (BioGRID) [PMID 34079125]; REXO4 (IntAct/BioGRID) [PMID 29568061]; RHEB (BioGRID) [PMID 15809346]; RHOA (BioGRID) [PMID 31871319]; RHOB (BioGRID) [PMID 31871319]; RHOBTB2 (BioGRID) [PMID 31871319]; RHOBTB3 (BioGRID) [PMID 19490898]; RHOC (BioGRID) [PMID 31871319]; RHOD (BioGRID) [PMID 31871319]; RHOF (BioGRID) [PMID 31871319]; RHOG (BioGRID) [PMID 31871319]; RHOH (BioGRID) [PMID 31871319]; RHOJ (BioGRID) [PMID 31871319]; RHOQ (BioGRID) [PMID 31871319]; RHOU (BioGRID) [PMID 31871319]; RHOV (BioGRID) [PMID 31871319].
RAB9A interacts with RND2 (BioGRID) [PMID 31871319]; ROR2 (BioGRID) [PMID 34079125]; RPA3 (IntAct/BioGRID) [PMID 29568061]; RPL6 (BioGRID) [PMID 34079125]; RPN1 (BioGRID) [PMID 34079125]; RPS6KC1 (BioGRID) [PMID 34079125]; RPTOR (BioGRID) [PMID 34079125]; RRAGA (IntAct/BioGRID) [PMID 29568061, 34079125]; RRAGC (IntAct/BioGRID) [PMID 29568061, 34079125]; RRAGD (BioGRID) [PMID 34079125]; RRBP1 (IntAct/BioGRID) [PMID 29568061, 34079125]; RRP12 (IntAct/BioGRID) [PMID 29568061]; RRP1B (IntAct/BioGRID) [PMID 29568061]; RTN1 (BioGRID) [PMID 34079125]; RTN3 (BioGRID) [PMID 34079125]; RTN4 (IntAct/BioGRID) [PMID 29568061, 34079125]; RUBCN (BioGRID) [PMID 34079125]; RUFY1 (IntAct/BioGRID) [PMID 29568061, 34079125]; RUFY2 (BioGRID) [PMID 34079125]; RUFY3 (IntAct/BioGRID) [PMID 29568061, 34079125]; RUSF1 (IntAct/BioGRID) [PMID 28514442]; SAR1A (IntAct/BioGRID) [PMID 29568061]; SCAMP1 (IntAct/BioGRID) [PMID 29568061, 34079125]; SCAMP2 (BioGRID) [PMID 34079125]; SCAMP3 (BioGRID) [PMID 34079125].
RAB9A interacts with SCARB1 (BioGRID) [PMID 34079125]; SCFD1 (BioGRID) [PMID 34079125]; SCYL2 (BioGRID) [PMID 34079125]; SCYL3 (BioGRID) [PMID 34079125]; SDCBP2 (BioGRID) [PMID 35831314]; SEC16A (IntAct/BioGRID) [PMID 29568061, 34079125]; SEC22B (BioGRID) [PMID 34079125]; SEC23IP (BioGRID) [PMID 34079125]; SEC24A (BioGRID) [PMID 22939629]; SEC24B (BioGRID) [PMID 34079125]; SEC61B (BioGRID) [PMID 34079125]; SEC63 (BioGRID) [PMID 34079125]; SEMA4C (BioGRID) [PMID 34079125]; SENP2 (BioGRID) [PMID 34079125]; SERPINH1 (IntAct/BioGRID) [PMID 29568061]; SGSM2 (BioGRID) [PMID 21808068]; SHARPIN (IntAct/BioGRID) [PMID 30561431]; SHB (BioGRID) [PMID 34079125]; SLC11A2 (BioGRID) [PMID 34079125]; SLC12A2 (BioGRID) [PMID 34079125]; SLC12A7 (BioGRID) [PMID 34079125]; SLC19A1 (BioGRID) [PMID 34079125]; SLC1A5 (BioGRID) [PMID 34079125]; SLC20A2 (BioGRID) [PMID 34079125]; SLC25A4 (BioGRID) [PMID 34079125].
RAB9A interacts with SLC29A1 (BioGRID) [PMID 34079125]; SLC2A1 (IntAct/BioGRID) [PMID 29568061]; SLC2A13 (BioGRID) [PMID 34079125]; SLC30A1 (BioGRID) [PMID 34079125]; SLC30A4 (BioGRID) [PMID 34079125]; SLC30A6 (BioGRID) [PMID 34079125]; SLC33A1 (BioGRID) [PMID 34079125]; SLC38A1 (BioGRID) [PMID 34079125]; SLC38A2 (BioGRID) [PMID 34079125]; SLC38A9 (BioGRID) [PMID 34079125]; SLC39A10 (BioGRID) [PMID 34079125]; SLC39A14 (BioGRID) [PMID 34079125]; SLC39A6 (BioGRID) [PMID 34079125]; SLC3A2 (IntAct/BioGRID) [PMID 29568061, 34079125]; SLC4A7 (BioGRID) [PMID 34079125]; SLC6A15 (IntAct/BioGRID) [PMID 29568061, 34079125]; SLC6A8 (BioGRID) [PMID 34079125]; SLC7A5 (BioGRID) [PMID 34079125]; SLMAP (BioGRID) [PMID 34079125]; SMC1A (IntAct/BioGRID) [PMID 29568061]; SMC3 (IntAct/BioGRID) [PMID 29568061]; SMCR8 (IntAct/BioGRID) [PMID 29568061, 34079125]; SMPD4 (BioGRID) [PMID 34079125]; SNAP23 (IntAct/BioGRID) [PMID 29568061, 34079125]; SNAP29 (BioGRID) [PMID 34079125].
RAB9A interacts with SNAP47 (BioGRID) [PMID 34079125]; SNAPIN (IntAct/BioGRID) [PMID 29568061, 34079125]; SNW1 (IntAct/DIP) [PMID 23162002]; SNX1 (BioGRID) [PMID 34079125]; SNX13 (BioGRID) [PMID 34079125]; SNX14 (BioGRID) [PMID 34079125]; SNX2 (BioGRID) [PMID 34079125]; SNX29 (IntAct/BioGRID) [PMID 29568061, 34079125]; SNX3 (IntAct/BioGRID) [PMID 29568061, 34079125]; SNX30 (BioGRID) [PMID 34079125]; SNX6 (IntAct/BioGRID) [PMID 29568061, 34079125]; SOAT1 (BioGRID) [PMID 34079125]; SOD1 (IntAct/BioGRID) [PMID 29128334]; SPAG9 (BioGRID) [PMID 34079125]; SPECC1 (BioGRID) [PMID 34079125]; SPG11 (BioGRID) [PMID 34079125]; SPG21 (BioGRID) [PMID 34079125]; SPHK2 (IntAct/BioGRID) [PMID 28514442]; SPRTN (BioGRID) [PMID 33567341]; SPRY4 (BioGRID) [PMID 34079125]; SRC (BioGRID) [PMID 34079125]; SRP14 (IntAct/BioGRID) [PMID 29568061]; SRPRA (BioGRID) [PMID 34079125]; STARD3 (BioGRID) [PMID 34079125]; STAU1 (IntAct/BioGRID) [PMID 29568061].
RAB9A interacts with STBD1 (BioGRID) [PMID 34079125]; STEAP3 (BioGRID) [PMID 34079125]; STIM1 (BioGRID) [PMID 34079125]; STIM2 (BioGRID) [PMID 34079125]; STK11IP (IntAct/BioGRID) [PMID 29568061, 34079125]; STT3A (IntAct/BioGRID) [PMID 29568061]; STT3B (BioGRID) [PMID 34079125]; STX12 (IntAct/BioGRID) [PMID 29568061, 34079125]; STX18 (BioGRID) [PMID 34079125]; STX5 (BioGRID) [PMID 34079125]; STX6 (BioGRID) [PMID 34079125]; STX7 (IntAct/BioGRID) [PMID 29568061, 34079125]; STX8 (IntAct/BioGRID) [PMID 29568061, 34079125]; SUN1 (BioGRID) [PMID 34079125]; SV2A (BioGRID) [PMID 34079125]; SYAP1 (BioGRID) [PMID 34079125]; SYNE1 (BioGRID) [PMID 34079125]; SYNE2 (BioGRID) [PMID 34079125]; SZT2 (BioGRID) [PMID 34079125]; TACC1 (BioGRID) [PMID 34079125]; TANK (IntAct/BioGRID) [PMID 30561431]; TAPT1 (BioGRID) [PMID 34079125]; TBC1D12 (BioGRID) [PMID 34079125]; TBC1D22B (BioGRID) [PMID 34079125]; TBC1D5 (IntAct/BioGRID) [PMID 29568061].
RAB9A interacts with TBC1D9 (BioGRID) [PMID 34079125]; TBC1D9B (BioGRID) [PMID 34079125]; TEX2 (BioGRID) [PMID 34079125]; TEX264 (BioGRID) [PMID 34079125]; TFRC (IntAct/BioGRID) [PMID 29568061, 34079125]; TIMM44 (IntAct/BioGRID) [PMID 29568061]; TM9SF2 (HPRD) [PMID 9230071]; TMEM106B (BioGRID) [PMID 34079125]; TMEM184B (BioGRID) [PMID 34079125]; TMEM192 (BioGRID) [PMID 34079125]; TMEM199 (BioGRID) [PMID 34079125]; TMEM209 (BioGRID) [PMID 34079125]; TMEM231 (BioGRID) [PMID 26186194, 33961781]; TMEM87A (BioGRID) [PMID 34079125]; TMEM9 (BioGRID) [PMID 34079125]; TMF1 (BioGRID) [PMID 34079125]; TMPO (BioGRID) [PMID 34079125]; TMPRSS11B (BioGRID) [PMID 34709727]; TMPRSS4 (BioGRID) [PMID 34709727]; TMX1 (BioGRID) [PMID 34079125]; TNFRSF10A (BioGRID) [PMID 33961781]; TOM1L2 (BioGRID) [PMID 34079125]; TOR1AIP1 (BioGRID) [PMID 34079125]; TOR1AIP2 (BioGRID) [PMID 34079125]; TPD52L2 (BioGRID) [PMID 34079125].
RAB9A interacts with TPM4 (IntAct/BioGRID) [PMID 29568061]; TRAF2 (IntAct/BioGRID) [PMID 30561431]; TRAPPC8 (BioGRID) [PMID 34079125]; TRIM13 (BioGRID) [PMID 34079125]; TRIM14 (BioGRID) [PMID 29053956]; TRIM67 (BioGRID) [PMID 36215168]; TRIP11 (IntAct/BioGRID) [PMID 29568061, 34079125]; TRIP13 (BioGRID) [PMID 22939629]; TRMT1L (IntAct/BioGRID) [PMID 29568061]; TRPM7 (BioGRID) [PMID 34079125]; TSC1 (BioGRID) [PMID 34079125]; TSC2 (BioGRID) [PMID 34079125]; TSG101 (BioGRID) [PMID 29859188]; TSPAN10 (BioGRID) [PMID 33961781]; UBE2J1 (BioGRID) [PMID 34079125]; UBIAD1 (IntAct/BioGRID) [PMID 29568061, 34079125]; UBXN4 (BioGRID) [PMID 34079125]; UFL1 (BioGRID) [PMID 34079125]; USO1 (BioGRID) [PMID 34079125]; USP32 (BioGRID) [PMID 34079125]; VAC14 (BioGRID) [PMID 34079125]; VAMP2 (BioGRID) [PMID 34079125]; VAMP3 (IntAct/BioGRID) [PMID 29568061, 34079125]; VAMP4 (BioGRID) [PMID 34079125]; VAMP7 (BioGRID) [PMID 34079125].
RAB9A interacts with VAMP8 (BioGRID) [PMID 34079125]; VANGL1 (BioGRID) [PMID 34079125]; VANGL2 (BioGRID) [PMID 34079125]; VAPA (IntAct/BioGRID) [PMID 29568061, 34079125]; VAPB (IntAct/BioGRID) [PMID 29568061, 34079125]; VEZT (BioGRID) [PMID 34079125]; VIRMA (BioGRID) [PMID 29507755]; VPS11 (BioGRID) [PMID 34079125]; VPS13A (BioGRID) [PMID 34079125]; VPS13B (BioGRID) [PMID 34079125]; VPS13C (IntAct/BioGRID) [PMID 28514442, 29568061, 33961781, 34079125]; VPS13D (BioGRID) [PMID 34079125]; VPS16 (BioGRID) [PMID 34079125]; VPS18 (BioGRID) [PMID 34079125]; VPS33A (IntAct/BioGRID) [PMID 29568061, 34079125]; VPS45 (BioGRID) [PMID 34079125]; VPS50 (BioGRID) [PMID 34079125]; VPS51 (BioGRID) [PMID 34079125]; VPS53 (BioGRID) [PMID 34079125]; VPS8 (BioGRID) [PMID 34079125]; VRK2 (BioGRID) [PMID 34079125]; VTI1A (BioGRID) [PMID 34079125]; VTI1B (BioGRID) [PMID 34079125]; WASHC2A (IntAct/BioGRID) [PMID 29568061, 34079125]; WASHC2C (BioGRID) [PMID 34079125].
RAB9A interacts with WASHC4 (IntAct/BioGRID) [PMID 29568061]; WASHC5 (IntAct/BioGRID) [PMID 29568061]; WDR11 (BioGRID) [PMID 34079125]; WDR24 (BioGRID) [PMID 34079125]; WDR41 (IntAct/BioGRID) [PMID 29568061, 34079125]; WDR59 (BioGRID) [PMID 34079125]; WDR6 (BioGRID) [PMID 34079125]; WDR7 (BioGRID) [PMID 34079125]; WDR91 (BioGRID) [PMID 34079125]; WLS (BioGRID) [PMID 34079125]; WWOX (IntAct/BioGRID) [PMID 29568061]; XPOT (IntAct/BioGRID) [PMID 29568061]; YES1 (BioGRID) [PMID 34079125]; YKT6 (BioGRID) [PMID 34079125]; ZC3HAV1 (IntAct/BioGRID) [PMID 29568061, 34079125]; ZDHHC20 (BioGRID) [PMID 34079125]; ZDHHC5 (BioGRID) [PMID 34079125]; ZFYVE16 (IntAct/BioGRID) [PMID 29568061, 34079125]; ZFYVE26 (BioGRID) [PMID 34079125]; ZFYVE9 (IntAct/BioGRID) [PMID 29568061, 34079125]; ZNF512 (IntAct/BioGRID) [PMID 29568061]; ZW10 (BioGRID) [PMID 34079125].
RAB9A is in a complex with IGF2R (CORUM) [PMID 11359012]; PLIN3 (CORUM) [PMID 11359012].